# Reduced brain N-acetyl aspartate level by MRS

Organism: Homo sapiens
Source: DisGeNET, all sources
Class: Finding

Score 0.1 to 0.3 (11):
KCNMA1 NTRK2 EXOSC9 PURA SCN8A CACNA1G NGLY1 ROGDI TBCK SLC25A42 KCNMA1-AS1

UMLS: C4022761
